GO term: tertiary granule
Species: Gallus gallus
Database: Gene Ontology annotations
Description: A secretory granule that contains cathepsin and gelatinase and is readily exocytosed upon cell activation; found primarily in mature neutrophil cells.
Identifier: GO:0070820
Synonyms: gelatinase granule
Parent terms: is a secretory granule
Child terms with annotated genes: tertiary granule membrane (1)
Aspect: cellular component
Evidence codes: IEA electronic annotation

Genes annotated directly (1):
- ADAM8 (ADAM metallopeptidase domain 8): located in, IEA

Further genes annotated to more specific terms (1):
- VAMP1 (vesicle-associated membrane protein 1 (synaptobrevin 1))
